# SEVERE MALARIA

Organism: Homo sapiens
Source: Enrichr library GWAS Catalog 2025
Set type: genes mapped to variants associated with a trait
Resource: https://www.ebi.ac.uk/gwas

Genes (14):
- GYPB (glycophorin B (MNS blood group))
- INPP4B (inositol polyphosphate-4-phosphatase type II B)
- GYPE (glycophorin E (MNS blood group))
- IL23R (interleukin 23 receptor)
- HBB (hemoglobin subunit beta)
- IL12RB2 (interleukin 12 receptor subunit beta 2)
- KLHL3 (kelch like family member 3)
- CSMD1 (CUB and Sushi multiple domains 1)
- ZNF536 (zinc finger protein 536)
- NALF1 (NALCN channel auxiliary factor 1)
- FREM3 (FRAS1 related extracellular matrix 3)
- TREML4 (triggering receptor expressed on myeloid cells like 4)
- MYOT (myotilin)
- GYPA (glycophorin A (MNS blood group))
